Organism: Mus musculus
Source: miEAA, GO Annotations indirect mature

microRNAs (195):
mmu-miR-714, mmu-miR-466e-3p, mmu-miR-5125, mmu-miR-466l-3p, mmu-miR-3086-3p, mmu-miR-181a-5p, mmu-miR-883a-5p, mmu-miR-339-5p, mmu-miR-680, mmu-miR-290a-5p, mmu-miR-466p-3p, mmu-miR-129-5p, mmu-miR-590-3p, mmu-miR-129-2-3p, mmu-miR-883b-3p, mmu-miR-5126, mmu-miR-146a-3p, mmu-miR-881-3p, mmu-miR-3110-5p, mmu-miR-298-5p, mmu-miR-362-5p, mmu-miR-125a-5p, mmu-miR-706, mmu-miR-133a-3p, mmu-miR-1950,
mmu-miR-1955-3p, mmu-miR-3094-5p, mmu-miR-1954, mmu-miR-410-3p, mmu-miR-669l-5p, mmu-miR-5104, mmu-miR-377-3p, mmu-miR-129-1-3p, mmu-miR-145a-5p, mmu-miR-223-3p, mmu-miR-370-3p, mmu-miR-93-5p, mmu-miR-511-3p, mmu-miR-24-3p, mmu-miR-451a, mmu-miR-1981-5p, mmu-miR-380-5p, mmu-miR-466q, mmu-miR-3071-5p, mmu-miR-3074-1-3p, mmu-miR-743b-3p, mmu-miR-7b-5p, mmu-miR-19a-3p, mmu-miR-466l-5p, mmu-miR-1896,
mmu-miR-541-5p, mmu-miR-3473c, mmu-miR-6365, mmu-miR-21a-5p, mmu-miR-495-3p, mmu-miR-297c-5p, mmu-miR-199a-5p, mmu-miR-34b-5p, mmu-miR-292a-5p, mmu-miR-466k, mmu-miR-297b-5p, mmu-miR-3085-3p, mmu-miR-153-3p, mmu-miR-5127, mmu-miR-200a-3p, mmu-miR-342-3p, mmu-miR-20a-5p, mmu-miR-1199-5p, mmu-miR-26a-5p, mmu-miR-381-3p, mmu-miR-466a-3p, mmu-miR-362-3p, mmu-miR-1897-5p, mmu-miR-17-5p, mmu-miR-5110,
mmu-miR-297b-3p, mmu-miR-466b-3p, mmu-miR-301b-3p, mmu-miR-494-3p, mmu-miR-873a-5p, mmu-miR-3470a, mmu-miR-342-5p, mmu-miR-301a-3p, mmu-miR-883a-3p, mmu-miR-34c-5p, mmu-miR-669m-3p, mmu-miR-340-5p, mmu-miR-138-5p, mmu-miR-425-5p, mmu-miR-125b-5p, mmu-miR-1943-5p, mmu-miR-146a-5p, mmu-miR-124-3p, mmu-miR-3066-5p, mmu-miR-155-5p, mmu-miR-466o-3p, mmu-miR-466m-3p, mmu-miR-654-3p, mmu-miR-2136, mmu-miR-741-3p,
mmu-miR-149-5p, mmu-miR-3093-5p, mmu-miR-150-5p, mmu-miR-20b-5p, mmu-miR-15a-5p, mmu-miR-363-5p, mmu-miR-466p-5p, mmu-miR-3105-5p, mmu-miR-669a-5p, mmu-miR-181b-5p, mmu-miR-466a-5p, mmu-miR-5101, mmu-miR-669p-5p, mmu-miR-1264-3p, mmu-miR-1b-5p, mmu-miR-344d-3p, mmu-miR-466n-3p, mmu-miR-582-3p, mmu-miR-1187, mmu-miR-361-5p, mmu-miR-106a-5p, mmu-miR-743a-3p, mmu-miR-466n-5p, mmu-miR-3110-3p, mmu-miR-544-5p,
mmu-miR-188-5p, mmu-miR-185-5p, mmu-miR-199a-3p, mmu-miR-669c-3p, mmu-miR-22-3p, mmu-miR-181d-5p, mmu-miR-709, mmu-miR-194-5p, mmu-miR-29b-3p, mmu-miR-1198-5p, mmu-miR-882, mmu-miR-466c-3p, mmu-miR-690, mmu-miR-434-3p, mmu-miR-384-3p, mmu-miR-1192, mmu-miR-758-3p, mmu-miR-876-5p, mmu-miR-297a-5p, mmu-miR-759, mmu-miR-19b-3p, mmu-miR-335-3p, mmu-miR-30e-5p, mmu-miR-324-3p, mmu-miR-9-5p,
mmu-miR-3473a, mmu-miR-466d-3p, mmu-miR-467g, mmu-miR-136-5p, mmu-miR-1969, mmu-miR-3064-5p, mmu-miR-329-3p, mmu-miR-203-3p, mmu-miR-203-5p, mmu-miR-3473b, mmu-miR-190a-5p, mmu-miR-218-5p, mmu-miR-669f-3p, mmu-miR-664-3p, mmu-miR-692, mmu-miR-466i-5p, mmu-miR-466f-3p, mmu-miR-683, mmu-miR-1971, mmu-miR-466d-5p, mmu-miR-582-5p, mmu-miR-466i-3p, mmu-miR-3969, mmu-miR-344e-3p, mmu-miR-106b-5p,
mmu-miR-1942, mmu-let-7b-5p, mmu-miR-764-5p, mmu-miR-3065-5p, mmu-miR-467f, mmu-miR-3083-5p, mmu-miR-184-3p, mmu-miR-200b-3p, mmu-miR-181c-5p, mmu-miR-539-3p, mmu-miR-669n, mmu-miR-7073-3p, mmu-miR-216b-5p, mmu-miR-466e-5p, mmu-miR-669c-5p, mmu-miR-206-3p, mmu-miR-205-5p, mmu-miR-669f-5p, mmu-miR-1a-3p, mmu-miR-3103-3p

microRNA set: transmembrane transporter binding (GO:0044325)
